Organism: Homo sapiens
Source: Harmonizome dataset GeneRIF Biological Term Annotations
Set type: biological term
Association: gene-biological term associations from literature-supported statements describing functions of genes
Measurement: association by literature curation

Genes (11):
- MT3 (metallothionein 3)
- EGF (epidermal growth factor)
- TFRC (transferrin receptor)
- PCSK7 (proprotein convertase subtilisin/kexin type 7)
- FURIN (furin, paired basic amino acid cleaving enzyme)
- VEGFD (vascular endothelial growth factor D)
- PRKG1 (protein kinase cGMP-dependent 1)
- PCSK5 (proprotein convertase subtilisin/kexin type 5)
- HAMP (hepcidin antimicrobial peptide)
- EGFR (epidermal growth factor receptor)
- KDR (kinase insert domain receptor)

Set: pc7
